Gene set: Micronodular cirrhosis
Species: Homo sapiens
Database: Enrichr library DisGeNET
Set type: genes associated with a disease
Resource: https://www.disgenet.org

Genes (13):
- CASP8 (caspase 8)
- PIK3CA (phosphatidylinositol-4,5-bisphosphate 3-kinase catalytic subunit alpha)
- APC (APC regulator of Wnt signaling pathway)
- ABHD5 (abhydrolase domain containing 5, lysophosphatidic acid acyltransferase)
- TALDO1 (transaldolase 1)
- PDGFRL (platelet derived growth factor receptor like)
- MET (MET proto-oncogene, receptor tyrosine kinase)
- AXIN1 (axin 1)
- POLG (DNA polymerase gamma, catalytic subunit)
- CTNNB1 (catenin beta 1)
- DGUOK (deoxyguanosine kinase)
- IGF2R (insulin like growth factor 2 receptor)
- TP53 (tumor protein p53)
